auditory behavior
Danio rerio, Gene Ontology annotations

The behavior of an organism in response to a sound.

Identifier: GO:0031223
Synonyms: auditory behaviour; behavioral response to sound; behavioural response to sound
Parent terms: is a mechanosensory behavior; part of response to auditory stimulus
Aspect: biological process
Evidence codes: IMP mutant phenotype

Genes annotated directly (4):
- tomt (transmembrane O-methyltransferase): involved in, IMP PMID:28534737
- myo7aa (myosin VIIAa): acts upstream of or within, IMP PMID:39081296
- med11 (mediator complex subunit 11): acts upstream of or within, IMP PMID:36001086
- chd7 (chromodomain helicase DNA binding protein 7): acts upstream of or within, IMP PMID:36717082
